Organism: Mus musculus (genes given as human orthologs)
Source: Harmonizome dataset Allen Brain Atlas Adult Mouse Brain Tissue Gene Expression Profiles
Set type: tissue
Association: gene-tissue associations by differential expression of gene across tissues
Measurement: gene expression by in situ hybridization

High expression (392):
PRDX2, ACSM2A, RWDD1, TMEM86B, RUNX2, ITSN2, RUVBL2, PTGER2, NIPBL, SCAMP1, NFKBIB, CA1, ASPSCR1, IPO8, IDI1, ZFTRAF1, RASSF6, EID3, UBR1, PLCXD3, NEUROD4, CYREN, RNF113A, BRIX1, OR4B1,
GAMT, KCNG2, HDDC2, RPP30, PEX6, ZNF592, DACH2, AP1G2, AKTIP, CRYGN, MUTYH, TTC36, NQO2, TPD52L3, RAB3GAP1, CCDC87, TIMM10, RBM46, PLAU, ZCRB1, PWWP2B, RHBDD3, METTL23, ELL3, TRIM14,
SUMO3, ARHGEF18, NAA25, ARL14EPL, P2RX5, GLIS2, FEN1, CFAP70, PPP2R2D, C9orf72, FBXL18, WWOX, FMC1, PLIN5, FKBP11, RPS18, TENT4A, NPAS1, ZNF526, DDX10, VN1R4, MPST, MRPL21, ADIPOR1, CNGB3,
FN3K, SLC41A2, VSX1, TSKS, ZNF420, NINJ1, C19orf81, XKR6, ADORA3, MCAM, BLZF1, SUPV3L1, UBE2U, CHAT, RUFY1, BEST1, UTP14A, CCDC191, ABCA1, BCHE, RHCG, MVK, SIMC1, IRX3, ZSCAN22,
SLC29A2, LYRM1, MUC5B, UFD1, ZFP30, UBE3D, SLC6A2, HSDL1, XK, DDX51, MOGS, DUSP22, TMEM26, TRIM42, PSTPIP1, DTX3L, THOC3, IGSF10, GPSM1, DISP2, USP6NL, SHISAL2B, CKAP5, HIBCH, PDGFD,
EEF1AKMT2, RBAK, SPSB2, REG3A, YEATS2, MON1A, KLHL6, ADAMTSL4, EXOC2, YTHDC2, HCCS, GJD3, KCNRG, BLOC1S6, BTBD2, LENG1, UPP2, WDR7, CYB5D1, TRAPPC1, EIF4E2, EIF1AX, FBXO5, LRRC75B, PRR14L,
COXFA4L2, FAT1, COX6B1, VEZF1, NCF1, PLS1, RPS6KB1, VIRMA, LPCAT2, ZBTB25, ZGRF1, SPDEF, SPX, L3MBTL4, GPR39, SKAP2, TRAF1, C17orf67, ASXL1, CPA2, APOH, BUD23, SHCBP1, TMEM102, RPL37,
PROSER1, POLG2, TSLIG1, WDR59, KLHL27, NIF3L1, LETM2, KLK10, KIF22, PPL, CTSW, CFAP221, KATNIP, PARD3B, ZNF235, LZTS2, S100A14, CASP14, MTIF3, TMCO6, NOL12, EEF1A1, CDV3, MCHR1, SLC7A6,
RCL1, IPO11, TAGLN3, CMC1, DYNLT1, HEXIM2, RPAIN, SLC4A9, ITPR3, CYP27B1, CCDC110, ZNF354B, ITPRIP, CD55, GTF2A1L, PIAS4, ZNF48, SI, POMT1, OR51I1, FMO3, RMC1, NFATC2, DUS1L, FGF1,
PLXNA1, COL14A1, SMIM19, C5orf63, TRIM40, MIEN1, RPS20, SLC9A7, CACYBP, C8A, BEGAIN, IWS1, SAXO6, GPX4, RPF1, TRIM24, TOP1MT, FAABTP, PACRG, ZNF449, RSL1D1, CIDEC, METAP1, NEUROG1, CEP250,
BCL2L13, GNAT1, NUDT11, MBD5, KCNK9, PPIG, SPCS1, SLC37A4, CLPB, HELB, FYTTD1, S100A5, CARS1, ORAI1, ST6GALNAC1, NDUFB4, ING3, DIAPH1, SMIM1, GALC, TBC1D31, TXLNG, RPL24, SLC5A7, MAP3K13,
CIAO1, ACE2, RETSAT, TGM1, RGL2, GORAB, ARL6IP1, TASP1, DRC3, BET1L, AWAT1, KLF14, TSEN2, CPEB3, LAYN, TBC1D8B, VPS33B, PABPC1L, TAS2R16, SFTPC, VAMP8, LCP1, FBXW10, AWAT2, GEMIN8,
NECTIN4, TFAP2C, CDX4, PRPF8, PGM3, GIP, MARK1, IGHMBP2, BSCL2, PGAP4, CCT6A, DNM2, RNASEH2A, FAM135A, CASK, ACHE, ESRP2, CALCB, SLBP, ERH, SLC22A12, HARS1, ZFAND2A, POLM, RIOX1,
GOLGA4, REL, ZNF830, FLYWCH1, RPS4Y1, R3HCC1L, FAM8A1, ARHGEF40, MAOA, FAU, CENPC, AKAP8, HTT, DOK3, MED31, CERS1, TTK, CD2AP, CFAP184, GABPB1, TTC23L, ZCCHC2, TMEM14C, TNFRSF17, CARD19,
CDK1, LRRC49, CBR1, SLC35G1, SURF2, ZNF18, WDR64, SAP30L, TVP23A, DMP1, DTWD2, CCNA2, SC5D, TNKS, GXYLT2, IGDCC4, TM2D1, ATP6V1G3, PARVA, DGCR2, CDC50B, CCDC66, PDCD2, ALDH9A1, GALK1,
SIRT1, POLR2B, ATP9A, LPIN3, PAPPA, RADX, RAB4B, TEX35, DNPEP, DUOX1, PKMYT1, CCDC198, EDEM3, PIN1, NCBP3, NSRP1, SLC18A3

Low expression (331):
DENND10 MFSD2B ERCC8 ARID5A DDR2 TREM1 CCT6B CXCL12 RTN4RL1 KLRB1 SLCO6A1 ACVR2A SCARF2 CKAP2L RPL27 RSAD2 DMRTB1 C20orf173 FAM217B EXOC6 GPR33 MAP3K19 RNF169 DAO FJX1
FOXD1 OIP5 LTF BHLHE23 COMMD3-BMI1 TBC1D21 CFAP141 TBX10 GPR15 ATAD2 CYSLTR2 C8orf74 KDM6A PRELID2 DAPP1 RHOBTB2 NUPR1 CRACR2A SVBP SPMAP2L GAS2L3 LDB1 TFAP2E MYOD1 ALG9
HDC PCDHGA3 CNOT8 OR8D4 CLPX ACKR2 ISLR SLURP1 MAGEB5 PSMD8 COMMD1 ANKRD34A OR2T1 MRPL11 FRAS1 RFX2 TCEAL7 SLC16A7 NRARP H2BC7 SPIC NFE2L2 ZC3H12B PTCRA DPPA2
ASPN SPTB MS4A2 ITGA8 DNAH2 PPP1CA SLC30A1 ODAD4 STON2 ZNF275 KNL1 CLEC4G OIT3 AP3B1 HTR5A ITGAD CNTLN CSRNP2 TMEM196 CFLAR PRF1 TM9SF1 OTOG MIER2 AMER3
DNAJC17 ATF5 IL13RA1 VRTN NEK8 KLF11 FKTN OR2V2 HSCB CATSPER1 PRR9 B3GNT2 ALDH1A1 POU5F1 NCCRP1 UBTD2 TRIM6-TRIM34 FOXL1 HUS1 CFAP299 ULBP1 BSX H2AC15 THRB ZPR1
FAM110D AP1S3 C6orf141 CLCN1 ZNF292 GSC2 SLC6A6 MMP21 GPR161 LRRK2 INHBC SENP1 COX7A1 UCP1 ABI1 CCDC71L ADAM20 AP4M1 SLC11A1 SELENOV AXL TCEANC OR6K2 AQR WASF1
CCDC117 LAMA4 DRC11 PLCB3 HOXA9 C12orf56 TCP11L2 MERTK CRABP2 CYBB RALGAPB SLC22A6 NCF2 TMEM119 DNAAF6 CNDP1 CXCR4 PAG1 SMTNL2 SLC25A35 ARHGAP42 C11orf96 HIF3A TBC1D25 PBXIP1
IFI35 CDK5RAP3 APOBEC4 ABHD15 ING5 TAGLN2 OSBPL1A NALCN COL13A1 TULP3 RYBP FRMD6 SH3BP5 UNK HEG1 ARGLU1 DHX33 TBX3 FOXF2 DDIAS TMEM144 KRT40 KLF6 PARP10 IFT56
ITGA1 PROX1 CENPH SNAI2 OR56A4 RAB34 MFSD11 SLC16A8 TG STON1 SLC1A3 MIDN WNT5A KCP GBP7 FOSL1 FBXL6 TLR9 GOLGA2 RBM44 PNLIPRP2 PSME3IP1 KPRP CLRN1 HK3
PTPN7 SERPINB9 ARL13A COL19A1 LRRC40 PCDH8 TENT2 SEC63 ZFP3 ACAP2 ZIC1 SLC26A3 LURAP1 HOXD13 HAO2 L3HYPDH TTR CD36 RBKS DDX6 UTP18 TOM1L1 SECTM1 MIXL1 C9orf40
LRRC38 DXO RMDN3 TMEM171 LOC101928761 SPAM1 BICC1 UBE2D1 ADAMTS12 PCDHGA4 ARHGAP32 CSTF3 TBXT CCDC134 GALNT14 POLQ AMELY RAMP2 CENPI ZNF473 ZDHHC5 NPY2R LOC152586 GABPB2 CLDN19
WDR12 CFAP91 ACSS3 PRKAA2 RBFOX2 RNF2 ZNF565 SLC14A2 PTPN4 FPR2 NT5DC3 BHLHE40 IL4 ZCWPW1 ADAMTSL1 GIN1 SLC71A2 GPX8 SIM1 SLC25A44 TFAP2D YAE1 ADGB TTLL6 ARPP21
NCOR1 IGSF6 STOML3 HMGB4 CCDC27 KRTCAP3 CYP17A1 EMC2 NECTIN2 PDZD11 C1QTNF2 UNG KCNH3 TXNDC2 C9orf43 UCHL5 ZNRF1 CD37 IQCF1 VAX1 SLC13A4 LCN9 ZNF865 DUSP13B SUSD4
CIMIP2B MBOAT1 NT5C2 CYYR1 NLRC4 NPAS2

Gene set: intermediate stratum of r1Lim
